Relations of Homo sapiens HACL1 in curated interaction databases, through Pathway Commons

HACL1 interacts with AGPS (BioGRID) [PMID 34079125]; ANLN (BioGRID) [PMID 31586073]; APEX1 (BioGRID) [PMID 28986522]; ASPSCR1 (IntAct/BioGRID) [PMID 28514442, 33961781]; CAT (IntAct/BioGRID) [PMID 29568061]; CCNF (BioGRID) [PMID 33729478]; CFTR (IntAct) [PMID 35156780]; ECT2 (BioGRID) [PMID 31586073]; FAM162A (BioGRID) [PMID 22939629]; GMPPB (BioGRID) [PMID 26186194]; HNF1A (BIND) [PMID 14988562]; HNF4A (BIND) [PMID 14988562]; KIF20A (BioGRID) [PMID 31586073]; MAGEB6 (IntAct/BioGRID) [PMID 25416956]; MAPK6 (IntAct/BioGRID) [PMID 21900206]; MAX (BIND) [PMID 12808131]; NBR1 (BioGRID) [PMID 33545068]; ODF2L (IntAct/BioGRID) [PMID 28514442, 33961781]; PEX5 (BioGRID) [PMID 20178365, 22002062, 30378028]; PLXDC2 (IntAct/BioGRID) [PMID 28514442, 33961781]; PTPRF (BioGRID) [PMID 26344197]; SMARCB1 (IntAct) [PMID 27229929]; TAF1 (BIND) [PMID 12808131]; TRIM67 (BioGRID) [PMID 36215168]; WDFY1 (BioGRID) [PMID 26344197].
HACL1 interacts with ZMYND19 (IntAct/BioGRID/HPRD) [PMID 16189514, 25416956, 32296183].